Structure: striated muscle tissue
Species: Mus musculus
Database: Alliance of Genome Resources curated wild-type expression
Identifier: EMAPA:36390
Parent terms: is a muscle tissue
Child terms with annotated genes: cardiac muscle tissue (631); skeletal muscle tissue (307)
Aspect: anatomical structure
Further genes annotated only to more specific terms: 896

Genes expressed here (9):
- Dmpk (dystrophia myotonica-protein kinase): (TS22, RNA in situ) PMID:15598648
- Emd (emerin): (TS20, immunohistochemistry) PMID:38569934
- Fxr1 (FMR1 autosomal homolog 1): (TS20, immunohistochemistry) PMID:16000371
- Htr2a (5-hydroxytryptamine (serotonin) receptor 2A): (TS21, immunohistochemistry) PMID:10978843
- Mdk (midkine): (TS22, immunohistochemistry) PMID:7867507
- Pno1 (partner of NOB1 homolog): (TS24, RNA in situ) PMID:23029399
- Ptn (pleiotrophin): (TS22, immunohistochemistry) PMID:7867507
- Syne2 (spectrin repeat containing, nuclear envelope 2): (TS24, immunohistochemistry) PMID:38569934; (TS27, immunohistochemistry) PMID:38569934; 2 more
- Uri1 (URI1, prefoldin-like chaperone): (TS23, immunohistochemistry) PMID:9878255; (TS28, immunohistochemistry) PMID:9878255
